Organism: Homo sapiens
Source: Probes & Drugs

Targets (5):
- FTL (ferritin light chain): biochemical pActivity 4.65
- ADRA2B (adrenoceptor alpha 2B): biochemical pActivity 9.17
- FFP: biochemical pActivity 4.25
- ALDH1A1 (aldehyde dehydrogenase 1 family member A1): biochemical pActivity 4.7
- ADRA2A (adrenoceptor alpha 2A): biochemical pActivity 9.03

Compound: BE-2254
